WAY-322231
Homo sapiens, Probes & Drugs

Targets (6):
- AMPC: biochemical pActivity 5.4
- KMT2A (lysine methyltransferase 2A): biochemical pActivity 4.6
- MEN1 (menin 1): biochemical pActivity 4.6
- NPSR1 (neuropeptide S receptor 1): biochemical pActivity 4.8
- MAPT (microtubule associated protein tau): biochemical pActivity 4.85
- FTL (ferritin light chain): biochemical pActivity 4.6
